GO term: carbon-sulfur lyase activity
Species: Dictyostelium discoideum
Database: Gene Ontology annotations
Description: Catalysis of the elimination of hydrogen sulfide or substituted H2S.
Identifier: GO:0016846
Synonyms: carbon-sulphur lyase activity
Parent terms: is a lyase activity
Child terms with annotated genes: cystathionine gamma-lyase activity (1); holocytochrome-c synthase activity (1); lactoylglutathione lyase activity (1); cysteine-S-conjugate beta-lyase activity (1); homocysteine desulfhydrase activity (1); L-cysteine desulfhydrase activity (1)
Aspect: molecular function
Evidence codes: IEA electronic annotation

Genes annotated directly (3):
- DDB_G0280445 (glutathione-dependent formaldehyde-activating, GFA family protein): enables, IEA
- DDB_G0291800 (glutathione-dependent formaldehyde-activating, GFA family protein): enables, IEA
- DDB_G0279131 (glutathione-dependent formaldehyde-activating, GFA family protein): enables, IEA

Further genes annotated to more specific terms (4):
ccbl cchl cysA gloA
